Organism: Homo sapiens
Source: Enrichr library Rare Diseases GeneRIF ARCHS4 Predictions
Set type: genes associated with a disease
Resource: https://www.ncbi.nlm.nih.gov/gene/about-generif

Genes (200):
A1CF ABCD1 AC005077.14 ACADVL ACTN1 ACTN4 ADAM15 AGFG2 AKAP1 AKT1 AKT1S1 ALDH4A1 AMDHD2 ANAPC2 ANKRD52 ANXA11 ARFGAP1 ASAP1 ATRN BCAR1 BOK CAPN15 CAPNS1 CARD10 CAST
CCDC9 CD151 CD81 CDC37 CDC42BPB CDC42EP1 CENPB CEP170B CERS2 CHPF CHPF2 CLCN7 CLPTM1 CLUH COL18A1 CPTP CTSA CTSD CYP2J2 DAPK3 DNM2 DPP7 DVL1 EIF4G1 EPS8L2
ERF ESRRA FBXW5 FGFRL1 FLII FLNA FLNB FURIN GAA GAK GIPC1 GJB1 GNA11 GPX4 GRINA GRN H6PD HDLBP HS1BP3 INF2 INPPL1 INTS1 IRAK1 ITGA3 ITPR3
KIAA2013 KIF1C KIFC3 LAMA5 LAMB2 LAMP1 LASP1 LGALS3BP LMF2 LMNA LRP5 LTBP3 MAFK MAOB MAP3K11 MAP3K6 MED15 MGAT1 MGAT4B MIB2 MINK1 MOGS MROH1 MST1 MYO1C
NAGLU NCOR2 NDST1 NECTIN2 NFE2L1 NFIC NHERF2 NIBAN2 NPLOC4 NUCB1 OAF OGDH OGFR OSGIN1 P4HB PCK2 PCNX3 PCYT2 PDXK PHRF1 PIEZO1 PLCB3 PLEC PLEKHM2 PLOD1
PLOD3 PLXNB2 PNPLA6 POR PPP1R12C PPP1R16A PTPN23 PVR PXDC1 PXN PYGB RAB11FIP5 RANGAP1 REXO1 RNH1 RP11-958N24.1 RPS6KA4 RPTOR RRBP1 RTKN SAMD4A SCAF1 SCRIB SDF4 SEC16B
SHB SIL1 SIPA1L3 SLC12A4 SLC12A7 SLC16A3 SLC26A1 SLC27A4 SLC2A4RG SLC38A10 SLC39A13 SLC39A7 SLC4A2 SLC66A2 SLC9A1 SMG5 SMTN SORBS3 SPATA20 SPR SQSTM1 STPG3 SUPT6H SURF4 SYMPK
TAOK2 TBC1D9B TESK1 TJP2 TMBIM1 TMEM176A TMEM176B TMEM259 TMEM37 TMEM63B TNRC18 TNS2 TNS3 TOMM70 TPCN1 TRIM47 TRIP10 UAP1L1 UPF1 WDR81 ZBTB47 ZDHHC5 ZMYND15 ZNF865 ZSWIM8

Gene set: Cataract total congenital
